Organism: Homo sapiens
Source: Harmonizome dataset GO Biological Process Annotations 2015 (part 1 of 2)
Set type: biological process

Genes (3568):
CPEB3, AGA, TRIM56, RPL3, BACE1, PTTG1, DDI2, MTMR1, SUV39H1, TIMM10B, XDH, GHRL, PDPK1, TUBB1, FASTK, HIP1, PPIL2, RPL19, ABL2, USP51, EIF4EBP1, AMFR, ADAM15, PARP16, USP15,
RGR, SETD2, CUL9, BAD, DUSP18, TMPRSS7, BAG2, BABAM1, CBX8, TOR1A, MRPL13, ASH2L, PPP2R1A, GALNT3, MMP2, IGFBP1, MAPK11, AGBL2, DCAF11, RNF103, USP16, PRKDC, GCNT7, PLK4, MMP24,
CBL, HCFC1, ALG6, DERL3, FBXL12, HIPK4, STK40, MRPS24, ZC3HC1, GCN1, GCG, CXXC1, SMG1, MGAT3, GDF7, SSR3, PIGN, F5, BAK1, OPN1SW, SPRR1A, CCT6A, NAA60, MAST2, FLAD1,
DUSP26, CILK1, DPH7, PRDM2, ELK4, HEMK2, MESD, MANBA, PPIL6, CHURC1-FNTB, USP53, TSFM, RPS3A, MOCS1, SRGN, MID2, MDM2, MAPK14, PDIA2, OTUD4, TIMM8A, PPM1E, A4GNT, PRSS45P, FUT4,
RPS9, MRPS26, PDF, LOXL2, MAP3K15, RPL13A, KDM4A, GRK6, FBXL6, ACADVL, RNF41, GFPT2, DNAJB1, PPARD, MAP3K12, PTPN11, NAT8B, NAA50, SSH3, CSNK1A1L, GCNT1, VEGFB, MAPK13, EP400, PSENEN,
F12, ING3, MAPK12, MRPL35, MTMR7, PPP3CB, UBE2QL1, HASPIN, ASH1L, MAP3K3, PTPN20, SCYL1, BCR, CASP7, AKT2, B4GALT3, AGT, MAN2B1, BRD4, ACER2, TADA2A, RPL27A, UFL1, RPL32, KSR1,
B3GNT2, IKBKE, EYA1, RFFL, FKBP10, NPEPPS, SUMO3, TGM7, ZDHHC14, PHLPP2, CUL4A, RGCC, SIN3A, OGT, FBXO43, PARP4, MEX3B, RPS4X, GGT5, KDM5C, FBXW11, RNF168, AGBL5, OBSCN, EXOC6,
MMP10, FOXL1, GALNT18, UBE2A, RNF34, UFSP2, MRPS18A, TMX1, NUB1, RPS7, MSRB2, PPIA, CAMK1, MRPS12, MYCBP2, PDILT, RNF121, MAPK6, HTRA4, CACUL1, PDRG1, SETD3, UBR7, CFB, USP17L7,
RNF5, MDP1, GSN, PSMD14, CDK12, CR2, MARCHF5, B4GALT4, RPL26, EIF2B3, KLK9, TAF9, RPS3, RPL5, BIRC2, CYTL1, CDC34, CCT3, USP17L18, ZDHHC5, ART3, GLYCTK, MALT1, IL24, CPM,
TIMM17B, GCNT2, C9, PGGT1B, MTCH1, DNAJC2, NOTCH4, PM20D1, MARK2, FN1, RNF38, KDM4D, HDAC10, BMP4, DAPK2, KCTD11, NRDC, PSMB5, SALL1, ZDHHC12, SYK, KANSL1, ATF2, PSME1, DTX3,
OTUD3, IGFBP4, RNF149, NMT1, EXOC2, HIF1AN, ST3GAL2, B3GNT1, TTLL6, SEC24B, BAZ1B, VKORC1L1, MSL3, PFDN1, RPS15, ARFGAP1, HERC1, GMPPA, PSMA7, STK26, USP17L21, SAP130, PHKA2, MORF4L1, PRDM5,
LHB, SEC11C, DUSP4, COG2, KLHL41, DCAF8, MGAT5B, CHEK1, P2RX1, CAPN13, HIPK2, MPDU1, RNF167, SCRN3, PDIA6, STK10, NTMT1, B3GAT1, DUSP28, PPP2R3A, TSSK2, ZNRF2, AHSP, RBMX, HGF,
RPL37, TADA3, FKBPL, ZFYVE9, PAM16, DNAJA4, CELA2A, KLK1, POMT2, ZSWIM9, PIGT, ST6GAL2, PGPEP1L, MAPK15, PRDM8, ICMT, CDC25C, HSCB, OSM, SNCA, MTIF2, NLN, ADCK2, NEURL3, ATAT1,
TRIML2, EZH1, FGFR3, NAT16, SPTBN1, RHBDD3, CAPN9, METTL21A, APAF1, CDC14A, IRF3, SRPK1, MRPS22, UBE3B, RPS6, SQSTM1, TRIM3, ASPHD1, MAN2A2, TOMM70, UBA3, HGFAC, IFIH1, TENM3, DNAJC19,
CRADD, EP300, GPAA1, BFAR, TRAF6, PIM3, SIAH2, SMURF2, KLK6, PIAS1, PDK4, PIK3C3, CPVL, MAP3K14, ALG10, NFS1, MTMR8, CPQ, FBXO11, TCF3, ZRANB1, TLL1, COG7, PFDN2, BCL2,
SEC24D, MVD, BIRC7, BBS10, ADAM11, USP33, RPS15A, YEATS4, PADI2, DAD1, ASB10, CCNK, YME1L1, TRAK2, RNF144A, UFD1, SPEG, WNT11, DPY19L1, ARSL, CAMKV, TRIM11, PTPRM, HERC4, RABGGTB,
WARS1, GP1BA, RAB40A, POR, TMX3, PTPN13, B3GAT3, RABGGTA, GRPEL2, CTBP1, MARCHF4, PDGFRA, CTU2, ERCC8, PRKAG2, WEE2, FBXO2, SHPRH, ADAMTS16, AGAP3, KLK13, PPM1J, MYLK4, FASTKD3, PIAS4,
IGF1R, KLHL8, NGF, TLR7, NEDD4L, EXOC3, FCN2, C1QA, RNF169, MRRF, GXYLT1, PADI4, DDR2, C4BPB, MRPL38, AKTIP, CAPN1, DNAJC1, EIF3C, CDC26, RPL22L1, MRPL2, PRKACG, FLT4, CLSPN,
HERC3, TRIM40, ROCK2, RPL24, PTPRT, PLK5, ADAM17, SENP2, PTP4A2, ENDOU, MAGT1, BID, HM13, AOPEP, CHORDC1, VCPKMT, MAP2K1, ASB11, DAB2IP, FBXL7, MAP2K2, FBXO8, DPY19L2, RNF212, KAT2A,
ZDHHC8, DLC1, HSPA1L, ASB16, BAG1, SETD7, APC, RPS27, PAF1, PPIH, PSMD7, ABCG1, TTN, EIF4A2, MRPS7, UBE2L3, SKIC8, UBE2D4, CREB1, ADAM30, PKMYT1, AMN, SORL1, TET2, TRAF7,
ST8SIA1, ADM2, PPP4R3B, KCTD10, ING4, MRPL17, CAMKK1, PPIAL4A, MMP21, EIF2AK3, PPM1L, MECP2, SLC30A7, PRAG1, TRAPPC12, CAB39, MBTPS2, MACROD1, HCST, CELA3B, MARCHF3, ADAMTS5, KLKB1, ADAMTS9, FBXO21,
MKRN2, PSMB7, FGR, EGLN2, DPM1, DUSP1, CCNT1, EHHADH, CHML, ESCO1, CDC25B, GTF2H4, RHBDL2, MYRF, CSNK2A3, CDK7, MBOAT4, FBL, DUSP8, NSD3, RPL10L, WDR5, DDI1, DLL4, BLK,
HSPA4L, OTUD7B, CLN6, USP46, PHB1, SNX3, BUB1, CARD8, MRPL20, NEURL1, MRPS11, DMAP1, PSMB6, PPIF, COPS6, ADAM2, CTSL, FBXO7, APOL4, PPP2CB, TBCK, ARSK, UNC45A, CFHR5, MAMDC2,
BRMS1L, RPS17, COPRS, TGFB1, TGM6, ART4, APH1A, CEBPE, PADI3, ADAMTS20, TSSK3, WDR82, RNF139, RFWD3, NOTCH2, RPL38, NFE2L2, SENP1, NUDT16, IMMP2L, USP19, PTK6, PLAUR, WDR48, STK39,
IL12B, HECW1, THSD4, PARL, HERC6, RPS29, APH1B, REN, CASP5, GAS6, PKN1, CDC7, USP17L3, MBTPS1, SELENOS, TPSG1, RNF40, EPHB1, NEU2, PLAU, NAPSA, LARGE1, GP5, PRSS3, USP17L8,
TCP1, MAP3K4, CCT8L2, TUFM, GALNT2, PHKG2, RPL11, PXK, ULK1, DYRK1B, DMPK, EYA3, CDKN3, TBL1Y, PIGH, EXTL3, GCNT3, ZDHHC2, RPLP0, PDGFB, PRKACA, PHKA1, EEF1D, KLHL42, JMJD6,
LIAT1, DNAJC21, EIF3G, NAA16, XBP1, PIM2, SIK3, TIMM17A, TRIP12, CTSA, UBA7, MACROD2, DLL1, STAMBPL1, CBFB, ZER1, PLK1, NEURL2, SMYD1, TRIM62, HDAC3, ABO, MYLK, ATP6AP2, TXNL1,
VKORC1, TAF1, CERT1, UBE2O, GBGT1, TRIM25, ZBTB16, RIC3, ATF4, PARP2, MRPS28, TMPRSS11D, CTDSP2, TIMM13, CAMKK2, PSMD4, CMA1, DPM2, PRSS8, SUMO1, F2, PXYLP1, GATC, MAP3K11, MMP15,
CR1, EXOC7, ATXN3L, USP45, UAP1, DAP3, PIGP, STYXL1, OTUB1, TNIK, CAPN12, PCSK2, ASTL, FBXO22, PRMT5, STT3B, MRPL27, ADAMTS19, URM1, SIRT7, RIOK2, UGGT2, IFNAR1, SHARPIN, JOSD1,
TRIM16, FTSJ1, MLEC, MRPL19, C1QC, CELA2B, ERLIN2, CDC23, PPP4R3A, INHA, KEAP1, MRPL28, ASB14, EIF5, DOLPP1, DYRK3, HMBS, HDAC7, ANAPC2, CAPN7, NUAK2, FKBP9, PRSS38, SHH, JAG2,
NDST1, RPL9, DUSP15, RPL27, MARK4, DSCC1, VPS37B, RSRC1, FKBP3, DCAF16, CHCHD4, PRP4K, PPP1CB, PEX19, DCN, FURIN, MUC21, ST6GALNAC2, IL1RAP, SRP14, LONRF1, IL18, PIK3R4, UBASH3B, KMT5C,
HHAT, RAB40AL, FBXL21P, RPS6KB2, ANPEP, ST3GAL4, RPS27A, ROR2, SNRPD3, ZBTB17, CAPN5, RPL36, CETP, RNF123, MAD2L1, VPS4B, TNK1, RIPK3, PSMB9, EXOC8, USP28, PLPP1, RPS6KA3, SPCS2, POLE4,
NFYC, MRPL10, PDCL3, RTF1, NHLRC1, MAP6D1, SLC35A1, PASK, BMPR1A, ADAMTS12, HACE1, STK35, EIF2AK4, RLIM, SAMM50, C1GALT1C1, ERN1, PSMC5, UBC, CPS1, MRPS31, MRPL36, RPS2, SSR4, USP17L17,
USP42, CAPN11, LRP2, C7, GIGYF2, PCYOX1, MPPE1, CLN8, MRPS23, HSPA9, MRPS18B, MRPL14, PRMT9, TRIM37, SGK2, SPG7, FGFR1, MAN1A2, EIF5B, PTPRR, ATG5, PRMT1, GFM2, LTN1, GDF6,
CDK11A, KMT5B, PIGW, ALG2, SCRN2, CDK10, P4HA3, SEC31A, MAPK10, DBI, ADAM8, TRIM5, USP9Y, BCHE, SRP68, TRIM27, KY, RAB6A, PCSK6, KAT6B, UBE2E3, DPY19L4, TET3, RBBP5, CAMK4,
KDM6A, KSR2, BTBD1, ALK, CCL11, SMAD9, VAPA, PTP4A1, PSMB1, NUS1, METTL21C, PHC1, FCN3, JAK1, MTMR2, TMEM115, FBXW8, ASMT, USP34, PTPN18, SRPRB, TLN1, CASP4, EPHA10, TADA1,
GZMB, UBE2G1, PYURF, PCGF2, PSEN2, KLHL25, PHKB, CTSZ, ITCH, DPP7, USP37, TRIM13, PML, IL12RB2, CLN5, RPL29, TXNDC8, HSF4, PTPRN, POLE3, DPH2, A2M, GTF2H1, RCE1, CAPN3,
USP12, MAP2K3, STK24, SOCS7, PRDM6, PHPT1, INS, MMP13, MVP, SIRT2, CLTRN, IL17F, CDC37, HUS1, DUSP29, LEO1, PIK3CG, CAPNS1, TGM5, RAB3B, MRPL9, PAPLN, MTMR3, UBE2G2, UBE2F,
TMPRSS11A, AFG3L2, SRP54, RRH, BTK, BACE2, PTGES3, AURKAIP1, TNFAIP3, MRPL58, ZDHHC3, PPIE, ASB18, MAN1C1, CAMK1G, PTPRN2, SMYD3, USP47, TTLL12, CSNK2A2, XPNPEP1, SENP5, TPTE, VPS4A, NNAT,
EIF5A, LMNA, MAP3K19, CSF1R, HIPK1, RIMKLA, CTU1, RING1, PPP3CA, ADCK1, F7, ADAM29, TBCE, ADAM28, NOTCH3, MGAT1, C1QBP, RNF208, MMP3, FBXW2, ADAM9, F11, PGPEP1, ESPL1, SARS1,
CEP41, RPL23, RNF182, PRKAR1B, SH3RF1, UBOX5, ALG3, KLK15, POMT1, MRPL41, ABI2, DYNC2H1, CTSB, UBE2H, FES, TAF1L, ATF3, EEF2KMT, CHMP1A, TRIM31, MAP4K1, GUF1, OPN3, KANSL3, MRPL33,
CASP12, UBE2Q2, GHR, ERP44, IFI27, KLHL21, CDKL5, TTLL7, DCLK1, LIMK1, UBA5, EXTL2, UFC1, BNIP3L, ARSF, NAA15, YEATS2, NEXN, MRPL15, ZAP70, CDCA3, APOL6, PHEX, C4BPA, TGFB1I1,
SRD5A3, LONRF3, ADAM22, TNK2, CTRC, WWP2, ERP29, ARID4B, NCOA1, MYO3B, RC3H1, MUC2, GP1BB, FBXO5, EYA2, ARSA, POMK, TIMM22, CLPP, DAPK1, USP24, C6, AMBP, MKNK1, B4GALT1,
DNAJA1, RPS11, GALNT6, PAX6, ADAMTS15, STK32C, FBXO24, ST3GAL3, ACP1, FASTKD1, PAXIP1, NLK, STK25, USP20, NDST4, PTPN23, CEP43, RBCK1, ALAS2, DERL2, PTPN21, UHRF1, DPP9, GFPT1, UBE2R2,
TOMM7, CTR9, RHBDL3, MRPL54, PDIA4, PRMT8, EHMT1, TRIM4, FARSB, XIAP, YIF1A, RPL18A, RPL30, PRKACB, PSME4, PGM3, EZH2, ERO1A, KCNE1, SDC1, CANT1, ADAM23, DPH3, MAP3K13, CCT5,
TCF7L2, TTBK1, ZSWIM2, CPE, SEC24A, PRSS2, HS3ST3B1, JAK3, SERPINH1, MED24, PSKH1, PTK7, QRSL1, TMEM165, UBE2D2, NMT2, ABI3, MRPL16, MTA1, GMFB, PARK7, SOCS5, PRSS22, SRI, AREL1,
STK33, MAP3K21, PSMA5, HS3ST4, KLHL3, STK36, TGM4, ALPK1, RELA, RPL10, MAP2K6, CRY2, UNC5CL, KALRN, GCNT4, CD74, TUBA1C, PRKD2, GRK2, AEBP1, FKRP, HPN, CDK4, FOXO1, SENP6,
PRDM14, ILK, MRPS33, RPL6, DNAJC7, ECPAS, FEM1C, PSMB2, BAG5, DUSP3, CRTC2, BCOR, PSMD2, MAPK3, ALG1L1P, KLHL15, SRP72, MUC17, MRPL55, EPHA2, CAPN15, FGFR2, SCYL2, RPL36AL, NEK1,
LGMN, STOML2, EIF2B1, GLB1, AURKA, AXL, PDK2, GPX1, EXT1, UBR1, MMP26, TPTE2, PLOD2, PRMT7, PAK5, MMP23B, DZIP3, PRKAG1, PREPL, PRKCSH, ARSH, NAT8, GRK7, GALNT10, FBXO6,
CRY1, TMPRSS11F, ZDHHC17, DDR1, CBLL1, CTTNBP2NL, XPNPEP3, TRHDE, BRPF3, MGAT2, RORC, FKBP1B, MED8, SMYD2, XYLT2, RNF43, RNF181, TULP4, OTULIN, THOP1, MPND, ADAMTSL1, BRSK2, MRPL30, DUSP9,
SRPK3, HSPE1-MOB4, NOD1, SPATA18, CUL1, CD55, ARID4A, HTRA1, MRPS27, LIPT1, NUMBL, USP50, RIPK1, COL2A1, ULK2, CHFR, RNPEPL1, POMGNT1, LPL, COL11A1, ST8SIA5, KMT2E, CASP2, AVP, S100A8,
CDYL, DCAF5, FSHB, SOCS2, USP31, CASP6, MUL1, GLCE, APOB, KMT2C, MTTP, ADAMTS3, UBE2M, RMND1, USP49, MST1, EGLN1, COPS5, PIGX, B3GNT7, PROZ, ST8SIA2, PPP2R5B, CCT2, NPEPL1,
MOK, MAK, PTPN5, TTLL4, GALNT7, ADAMTSL4, CHMP4B, CCT8, TET1, RCOR1, MINK1, SETMAR, FRK, USP44, JADE2, PTPN12, CDK14, USP17L10, BRCA2, LRSAM1, RPS18, PDIA5, YBEY, GTF3C4, PDCD6IP,
MAST1, GALNT11, CAPN8, APOL2, CDC14B, USP7, SDF2, CFLAR, MAPKAPK3, DERL1, HECTD1, KDM6B, MMP17, RPL22, PAK6, MAP4K4, DYRK4, ACR, TLL2, DTX2, CAMK2D, PROS1, RUVBL1, P4HA2, RPL14,
TBL1X, ATG3, UBD, PTPDC1, ASPRV1, P2RX7, MSL2, NEDD4, PMPCB, CAMK2G, USP1, RNF151, ADAM32, RPL41, CRIPTO, METAP1D, CPA6, FKBP1A, BRAF, FER, SMARCA4, ASNS, CAPN14, LARGE2, DSE,
PPP1CA, HUWE1, B4GALNT1, ATF6, MATK, MOB1B, RNF6, TUBB4A, GRK5, PSMC1, GANAB, LOX, OGFOD1, TIMM21, ALG12, CFHR1, SBK2, CDK9, NDFIP1, EIF3K, APOA2, THBS1, LDLRAP1, SPRR4, CSNK1A1,
TRIM22, ALG13, KLHL13, F8, HERC2, SKP1, RNF185, PHF8, JKAMP, VRK2, F3, PCMTD1, SLC34A1, EXOC4, FUT8, RPS6KA1, GRK3, HCK, CTSG, NLRC4, ALPK3, PTHLH, TAOK3, NAA10, WNK4,
TBK1, MRPL47, AGBL1, PGA5, AGBL3, SLC25A6, ZNRF1, NSD2, CLCA1, CTCFL, CHD5, RPS13, DUSP12, ALG1, DCAF6, LATS1, OPN5, PPEF2, FBXW9, KLK14, EPHA5, CDK6, ADAM19, CALR3, SUMF1,
CTSS, GZMM, TRAM1, PPWD1, CANX, BOK, LIMK2, ZFP91, RNF216, GAL3ST1, INSR, TUBB6, CSNK1G3, KAT8, EIF2S2, MTMR4, PTPN7, IGFBP3, PSMD13, BRCC3, LONRF2, GSK3B, PSMF1, RPL8, STAT4,
ANAPC16, MUC15, FKBP8, PIDD1, C2CD3, FASTKD4, KRT1, FAM76B, DAPK3, PPIC, MRPS18C, KLHL2, PSMD1, NKTR, CAMKMT, DUSP23, CLPX, NIM1K, FBXO10, PDK3, TTLL9, SCG5, NOA1, USP17L5, VCP,
ADPRHL1, COPS7A, ILF3, USP26, RPL36A, PRKCB, MAP4K5, SH3RF2, CREBBP, CSTA, LNPEP, EIF2S3, RAB3D, RPL35A, PTPN22, DNAJC24, TPGS1, MET, C8B, FBXL15, SLC17A5, SPOCK2, RPL13, MMP7, CPXM2,
SMAD2, OXSR1, FAM20C, B3GNT4, TPST2, PPP2R2A, GALNT1, SSR2, PIGK, PHLDA1, IL15, ARSJ, CPXM1, PAK2, ERP27, EIF3B, NTMT2, MIPEP, WEE1, CDC42BPG, TRMT112, RAB40C, NTAQ1, SBF1, MAP3K7,
BGN, PRMT3, MGAT5, STK38, EIF3I, NAALADL1, USP38, BLOC1S1, GALNT15, LVRN, ERMP1, PEAK1, ASB13, EPHA1, ACHE, SDF2L1, PKD1, PRSS57, RAF1, CHST4, MMP1, KLHL9, MAPK8IP1, PKN3, SPHK1,
LYPLAL1, SGSH, B3GALT1, EIF3J, B3GNT9, SPON1, INHBA, PHF20, AANAT, PAWR, ZDHHC23, CCL3, UCHL3, PRKAA1, SKP2, ERCC2, C2, NAA11, G2E3, DPAGT1, SEC23A, USP32, MARCHF11, FBXW4, SCRN1,
RNF175, STK17B, ACVRL1, SBK3, CIDEB, C8G, ASL, B3GALT6, IGF2BP3, ENY2, CTSH, KMT2B, TGM1, UBE2K, ART5, HECW2, RPS4Y2, E4F1, PPP1R12A, AURKB, CYCS, MARCHF7, C3, TNFAIP1, FAM162A,
LCMT1, RNF111, ARRB1, RPS6KB1, ARIH1, DCAF7, SPPL2C, PSMA3, CTH, CPA4, GATB, BBS12, RHBDL1, GLRX2, TRIM28, CDC25A, TLR2, RNF7, TIMM50, VWF, PPM1K, HDAC1, MOCOS, TGFBR3, RPL26L1,
ADH5, PRKCA, LRP1, EXOC5, CNMD, NAA30, FYN, ALKBH4, BCL10, CCDC126, GLI3, CPO, BMP2K, DUSP7, TGM3, TP53RK, DAPP1, PPIAL4D, AZU1, APOL1, TIMM23, RAB12, TRIB3, ITK, KIF5B,
ADAMTSL3, CALR, USP43, PEPD, UBXN2B, MMP8, GP9, USP27X, ST6GALNAC5, TBCD, NOS2, DPH1, HSPA8, KMT5A, PIGS, MSL1, RNF138, MASP2, CTSW, RP2, ROCK1, GNMT, CUBN, SETDB1, APOBEC1,
RNF220, SLC30A6, NOS1, CBLL2, MAP3K10, UBXN1, OTUB2, NDST3, ASB1, DCAF1, LATS2, TAOK1, FOLH1, ERBB2, EGFR, CLU, FXN, WIPI1, TIMM10, PTPN14, TMEM67, PDIK1L, RPS25, C1RL, GMPPB,
IGFBP5, MAP2K4, LIF, ARAF, RPL15, DDRGK1, FLT3, CBLC, PRKRA, CPB2, ADAMDEC1, NEK3, RNF128, UBE2I, HSPH1, PMM1, PTCH1, ST8SIA6, DPP10, CDK20, NTRK1, NLRP1, TPP1, TRPM7, LRP8,
UBXN8, POGLUT1, PCSK9, UBE2E1, USP21, NEK4, MTM1, PTEN, B3GLCT, HERC5, PKDCC, PSMD3, LMF1, CORIN, HBS1L, MMP9, MRPL1, EPHB2, DNAJB8, PLOD3, IVL, PTK2B, NDNF, HSPD1, AMZ2,
TNFSF15, PIK3CA, KAT2B, TARS1, WNT4, PDGFRB, PGP, RPL23A, EEF2, MMP28, PRKD1, KAT6A, EIF3E, SUSD4, B3GALNT2, OTUD5, CASP14, MAML1, HDAC5, BMP1, PIGL, MBL2, UBE2D3, LOXL1, DNAAF10

Set: protein metabolic process
The chemical reactions and pathways involving a specific protein, rather than of proteins in general. Includes protein modification. (Gene Ontology, GO_0019538)
Link: http://amigo.geneontology.org/amigo/term/GO:0019538
